Gene list: protein localization to microtubule plus-end (GO:1904825)
Species: Drosophila melanogaster
Database: FlyEnrichr library GO Biological Process GeneRIF Predicted zscore
Set type: genes predicted for the term from their co-expression with genes already linked to it

Genes (31):
Acf ADD1 Cenp-C cmet CycD Dcr-1 E(bx) Ge-1 Girdin Klp10A Klp67A krimp mei-41 Mi-2 msk msps mus101 Nipped-A Nup154 Nup358 Nup98-96 pds5 PolG1 RecQ5 rig
Rme-8 rod Spc105R Sym vimar woc
